Organism: Mus musculus
Source: miEAA, miRWalk GO mature

microRNAs (36):
- mmu-miR-124-3p
- mmu-miR-135a-5p
- mmu-miR-136-5p
- mmu-mir-137
- mmu-miR-146a-5p
- mmu-miR-149-5p
- mmu-miR-150-5p
- mmu-miR-15a-5p
- mmu-miR-16-5p
- mmu-miR-17-5p
- mmu-miR-181a-5p
- mmu-miR-190a-5p
- mmu-miR-195a-5p
- mmu-miR-19b-3p
- mmu-miR-203-3p
- mmu-miR-206-3p
- mmu-miR-20a-5p
- mmu-miR-219a-5p
- mmu-miR-223-3p
- mmu-miR-23b-3p
- mmu-miR-24-3p
- mmu-miR-25-3p
- mmu-miR-26a-5p
- mmu-miR-297a-5p
- mmu-miR-301b-3p
- mmu-miR-324-3p
- mmu-miR-340-5p
- mmu-miR-34a-5p
- mmu-miR-34b-5p
- mmu-miR-362-5p
- mmu-miR-425-5p
- mmu-miR-451a
- mmu-miR-541-5p
- mmu-miR-7b-5p
- mmu-miR-9-5p
- mmu-miR-92a-3p

microRNA set: GO0007219 notch signaling pathway
